Prenatal Exposure Delayed Effects
Homo sapiens, Comparative Toxicogenomics Database

Identifier: MESH:D011297

Marker or mechanism genes (14):
- CCN2 (cellular communication network factor 2): PMID 21258935
- MYOD1 (myogenic differentiation 1): PMID 21258934
- ADAM10 (ADAM metallopeptidase domain 10): PMID 32715474
- PON1 (paraoxonase 1): PMID 25463530, 28396702
- NOTCH2 (notch receptor 2): PMID 32715474
- A: PMID 32937126
- CYP2D6 (cytochrome P450 family 2 subfamily D member 6 (gene/pseudogene)): PMID 15570195
- MAOA (monoamine oxidase A): PMID 22340208
- FOSB (FosB proto-oncogene, AP-1 transcription factor subunit): PMID 26411935
- AGTR1 (angiotensin II receptor type 1): PMID 22728133
- FGF2 (fibroblast growth factor 2): PMID 19014962
- OGG1 (8-oxoguanine DNA glycosylase): PMID 18768699
- ATM (ATM serine/threonine kinase): PMID 21177254
- ADORA1 (adenosine A1 receptor): PMID 19092996

Therapeutic target genes (2):
- BMP2 (bone morphogenetic protein 2): PMID 29800642
- SIGMAR1 (sigma receptor chaperone 1): PMID 15451042
